Organism: Homo sapiens
Source: singleCellBase
Tissue: Epithelium

Markers, PMID 33406999 (3):
VIL1, CDH1, CDX2

Markers, PMID 33406999 (1):
CD63

Cell type: NA, Epithelium
Subtypes: C2BBe1 differentiation; Endosome-specific
Papers: Molecular determinants and heterogeneity underlying host response to EV-A71 infection at single-cell resolution
